GOBP_ALTERNATIVE_MRNA_SPLICING_VIA_SPLICEOSOME
Mus musculus, MSigDB 2026.2.Mm, GO biological process

alternative mRNA splicing, via spliceosome

Exact source: GO:0000380

Members (94):
- Rnu11 (U11 small nuclear RNA)
- Banp (BTG3 associated nuclear protein)
- Nova1 (NOVA alternative splicing regulator 1)
- Ptbp1 (polypyrimidine tract binding protein 1)
- Srsf10 (serine and arginine-rich splicing factor 10)
- Khdrbs2 (KH domain containing, RNA binding, signal transduction associated 2)
- Celf3 (CUGBP, Elav-like family member 3)
- Arglu1 (arginine and glutamate rich 1)
- Rbm4 (RNA binding motif protein 4)
- Bclaf3 (Bclaf1 and Thrap3 family member 3)
- Thrap3 (thyroid hormone receptor associated protein 3)
- Slu7 (SLU7 splicing factor homolog (S. cerevisiae))
- Rest (RE1-silencing transcription factor)
- Smu1 (smu-1 suppressor of mec-8 and unc-52 homolog (C. elegans))
- Rbfox1 (RNA binding protein, fox-1 homolog (C. elegans) 1)
- Rbfox2 (RNA binding protein, fox-1 homolog (C. elegans) 2)
- Rbm15 (RNA binding motif protein 15)
- Rbfox3 (RNA binding protein, fox-1 homolog (C. elegans) 3)
- Magoh (mago homolog, exon junction complex core component)
- Rbm24 (RNA binding motif protein 24)
- Zbtb7a (zinc finger and BTB domain containing 7a)
- Celf5 (CUGBP, Elav-like family member 5)
- Clasrp (CLK4-associating serine/arginine rich protein)
- Sfpq (splicing factor proline/glutamine rich (polypyrimidine tract binding protein associated))
- Rbm4b (RNA binding motif protein 4B)
- Tra2b (transformer 2 beta)
- Hnrnpu (heterogeneous nuclear ribonucleoprotein U)
- Rbpms2 (RNA binding protein with multiple splicing 2)
- Rbmx (RNA binding motif protein, X chromosome)
- Hnrnpul1 (heterogeneous nuclear ribonucleoprotein U-like 1)
- Srsf3 (serine and arginine-rich splicing factor 3)
- Rbm14 (RNA binding motif protein 14)
- Mbnl2 (muscleblind like splicing factor 2)
- Wtap (WT1 associating protein)
- Nova2 (NOVA alternative splicing regulator 2)
- Esrp1 (epithelial splicing regulatory protein 1)
- Srsf2 (serine and arginine-rich splicing factor 2)
- Hnrnpa1 (heterogeneous nuclear ribonucleoprotein A1)
- Cdk13 (cyclin dependent kinase 13)
- Tia1 (cytotoxic granule-associated RNA binding protein 1)
- Hnrnpul2 (heterogeneous nuclear ribonucleoprotein U-like 2)
- Srsf9 (serine and arginine-rich splicing factor 9)
- Bcas2 (BCAS2 pre-mRNA processing factor)
- Dyrk1a (dual-specificity tyrosine phosphorylation regulated kinase 1a)
- Srsf7 (serine and arginine-rich splicing factor 7)
- Sfswap (splicing factor SWAP)
- Celf4 (CUGBP, Elav-like family member 4)
- Rnps1 (RNA binding protein with serine rich domain 1)
- Rbm20 (RNA binding motif protein 20)
- Srrm4 (serine/arginine repetitive matrix 4)
- Fmr1 (fragile X messenger ribonucleoprotein 1)
- Rbm15b (RNA binding motif protein 15B)
- Khdrbs3 (KH domain containing, RNA binding, signal transduction associated 3)
- Ddx43 (DEAD box helicase 43)
- Rsrc1 (arginine/serine-rich coiled-coil 1)
- Eif4a3 (eukaryotic translation initiation factor 4A3)
- Ncbp2 (nuclear cap binding protein subunit 2)
- Celf2 (CUGBP, Elav-like family member 2)
- Rbm47 (RNA binding motif protein 47)
- Arb2a (ARB2 cotranscriptional regulator A)
- Celf6 (CUGBP, Elav-like family member 6)
- Srsf12 (serine and arginine-rich splicing factor 12)
- Nsrp1 (nuclear speckle regulatory protein 1)
- Rbm17 (RNA binding motif protein 17)
- Esrp2 (epithelial splicing regulatory protein 2)
- Ddx17 (DEAD box helicase 17)
- Hnrnpm (heterogeneous nuclear ribonucleoprotein M)
- Thumpd2 (THUMP domain containing 2)
- Celf1 (CUGBP, Elav-like family member 1)
- Ddx5 (DEAD box helicase 5)
- Rbm5 (RNA binding motif protein 5)
- Pqbp1 (polyglutamine binding protein 1)
- Tial1 (Tia1 cytotoxic granule-associated RNA binding protein-like 1)
- Myod1 (myogenic differentiation 1)
- Gm7324 (predicted gene 7324)
- Khdrbs1 (KH domain containing, RNA binding, signal transduction associated 1)
- Scnm1 (sodium channel modifier 1)
- Rbm25 (RNA binding motif protein 25)
- Ncbp1 (nuclear cap binding protein subunit 1)
- Ythdc1 (YTH domain containing 1)
- Sap18 (Sin3A-associated polypeptide 18)
- Srsf1 (serine and arginine-rich splicing factor 1)
- Srsf6 (serine and arginine-rich splicing factor 6)
- Hnrnpl (heterogeneous nuclear ribonucleoprotein L)
- Srsf5 (serine and arginine-rich splicing factor 5)
- Mbnl1 (muscleblind like splicing regulator 1)
- Strap (serine/threonine kinase receptor associated protein)
- Rbm7 (RNA binding motif protein 7)
- Rbmxl1 (RNA binding motif protein, X-linked like-1)
- Rbm11 (RNA binding motif protein 11)
- Puf60 (poly-U binding splicing factor 60)
- Rbpms (RNA binding protein gene with multiple splicing)
- Rbm8a (RNA binding motif protein 8a)
- Dhx9 (DExH-box helicase 9)
